Organism: Caenorhabditis elegans
Source: WormEnrichr library GO Biological Process AutoRIF
Set type: genes linked to the term through PubMed papers that mention both

Genes (39):
- age-1 (Phosphatidylinositol 3-kinase age-1)
- bli-3 (Dual oxidase 1)
- ced-3 (Cell death protein 3 subunit p17)
- ced-4 (Cell death protein 4)
- ced-9 (Apoptosis regulator ced-9)
- cep-1 (Transcription factor cep-1)
- crt-1 (Calreticulin)
- daf-16 (Forkhead box protein O)
- daf-2 (Insulin-like receptor subunit beta;Protein kinase domain-containing protein;receptor protein-tyrosine kinase)
- egl-1 (Programmed cell death activator egl-1)
- gas-1 (putative NADH dehydrogenase)
- gcs-1 (Glutamate--cysteine ligase)
- gcy-22 (Receptor-type guanylate cyclase gcy-22)
- gcy-5 (Receptor-type guanylate cyclase gcy-5)
- glit-1 (Neuroligin-like protein glit-1)
- gst-4 (Glutathione S-transferase 4)
- gur-3 (Gustatory receptor family protein 3)
- hlh-30 (Helix-loop-helix protein 30)
- hsp-16.2 (Heat shock protein hsp-16.2;SHSP domain-containing protein)
- hsp-4 (Endoplasmic reticulum chaperone BiP homolog;Heat shock 70 kDa protein D)
- hsp-6 (Heat shock protein hsp-6)
- hsp-70 (Heat shock protein 70)
- hus-1 (Checkpoint protein)
- jnk-1 (Stress-activated protein kinase jnk-1)
- kgb-1 (GLH-binding kinase 1)
- lite-1 (High-energy light unresponsive protein 1)
- mcu-1 (Calcium uniporter protein, mitochondrial)
- mev-1 (Succinate dehydrogenase cytochrome b560 subunit, mitochondrial)
- npr-1 (Neuropeptide receptor npr-1)
- osm-9 (Ion transport domain-containing protein)
- oxi-1 (Ubiquitin-protein ligase E3B)
- prdx-2 (Peroxiredoxin prdx-2)
- skn-1 (BZIP domain-containing protein;Protein skinhead-1)
- sod-3 (Superoxide dismutase)
- tald-1 (Transaldolase)
- tsp-17 (Tetraspanin-17)
- ttr-33 (Transthyretin-like protein 33)
- ttr-52 (Transthyretin-like protein 52)
- unc-49 (Gamma-aminobutyric acid receptor subunit beta;Neur_chan_memb domain-containing protein;Neurotransmitter-gated ion-channel ligand-binding domain-containing protein;Neurotransmitter-gated ion-channel transmembrane domain-containing protein;uncharacterized protein)

Gene set: hydrogen peroxide metabolic process (GO:0042743)
